Organism: Mus musculus
Source: miEAA, KEGG mature

microRNAs (229):
mmu-miR-876-5p, mmu-miR-467f, mmu-miR-146a-5p, mmu-miR-23b-3p, mmu-miR-139-5p, mmu-miR-10b-5p, mmu-miR-196b-5p, mmu-miR-3065-5p, mmu-miR-466h-5p, mmu-miR-27b-3p, mmu-miR-145a-5p, mmu-miR-188-5p, mmu-miR-466i-3p, mmu-miR-140-5p, mmu-miR-24-3p, mmu-miR-148a-3p, mmu-miR-200a-3p, mmu-miR-466f-3p, mmu-miR-669e-5p, mmu-miR-342-5p, mmu-miR-19b-3p, mmu-miR-467h, mmu-miR-181b-5p, mmu-miR-146a-3p, mmu-miR-466p-5p,
mmu-miR-1905, mmu-miR-320-3p, mmu-miR-669f-3p, mmu-miR-935, mmu-miR-370-3p, mmu-miR-19a-3p, mmu-miR-201-5p, mmu-miR-26a-5p, mmu-miR-99b-5p, mmu-miR-339-5p, mmu-miR-467g, mmu-miR-706, mmu-miR-499-5p, mmu-miR-34b-5p, mmu-miR-466o-5p, mmu-miR-362-3p, mmu-miR-696, mmu-miR-297a-5p, mmu-miR-122-5p, mmu-miR-466d-3p, mmu-miR-466l-5p, mmu-miR-466l-3p, mmu-miR-5125, mmu-miR-3086-3p, mmu-miR-7b-5p,
mmu-miR-129-5p, mmu-miR-451a, mmu-miR-1264-3p, mmu-miR-212-3p, mmu-miR-3064-3p, mmu-miR-103-3p, mmu-miR-423-3p, mmu-miR-425-5p, mmu-miR-410-3p, mmu-miR-1198-5p, mmu-miR-511-3p, mmu-miR-365-3p, mmu-miR-151-5p, mmu-miR-182-5p, mmu-miR-466n-3p, mmu-miR-878-3p, mmu-miR-27a-5p, mmu-miR-141-3p, mmu-miR-199a-5p, mmu-miR-362-5p, mmu-miR-466j, mmu-miR-327, mmu-miR-18b-5p, mmu-miR-101c, mmu-miR-136-5p,
mmu-miR-290a-5p, mmu-miR-466c-5p, mmu-miR-5135, mmu-miR-3095-5p, mmu-miR-467b-5p, mmu-miR-1955-3p, mmu-miR-466e-5p, mmu-let-7b-5p, mmu-miR-23a-5p, mmu-miR-335-3p, mmu-miR-125b-5p, mmu-miR-374b-5p, mmu-miR-15a-5p, mmu-miR-466m-3p, mmu-miR-697, mmu-miR-144-3p, mmu-miR-29b-3p, mmu-miR-216a-5p, mmu-miR-448-3p, mmu-miR-31-5p, mmu-miR-1195, mmu-miR-297b-3p, mmu-miR-344e-3p, mmu-miR-150-5p, mmu-miR-219a-5p,
mmu-miR-126a-3p, mmu-miR-199a-3p, mmu-miR-3572-3p, mmu-miR-1192, mmu-miR-208a-5p, mmu-miR-29b-2-5p, mmu-miR-804, mmu-miR-18a-5p, mmu-miR-124-3p, mmu-miR-692, mmu-miR-381-3p, mmu-miR-96-3p, mmu-miR-1199-5p, mmu-miR-7a-2-3p, mmu-miR-431-5p, mmu-miR-709, mmu-miR-489-3p, mmu-miR-146b-5p, mmu-miR-292a-5p, mmu-miR-1b-5p, mmu-miR-878-5p, mmu-miR-574-5p, mmu-miR-467e-5p, mmu-miR-741-3p, mmu-miR-486a-5p,
mmu-miR-3074-2-3p, mmu-miR-17-5p, mmu-miR-30e-5p, mmu-miR-1251-5p, mmu-miR-539-3p, mmu-miR-132-3p, mmu-miR-673-5p, mmu-miR-873a-5p, mmu-miR-7a-5p, mmu-miR-101a-3p, mmu-miR-466a-3p, mmu-miR-340-5p, mmu-miR-200b-3p, mmu-miR-3082-5p, mmu-miR-384-3p, mmu-miR-152-3p, mmu-miR-148b-3p, mmu-miR-495-3p, mmu-miR-301a-3p, mmu-miR-494-3p, mmu-miR-140-3p, mmu-miR-29a-3p, mmu-miR-200c-3p, mmu-miR-666-3p, mmu-miR-665-3p,
mmu-miR-181a-5p, mmu-miR-195a-5p, mmu-miR-9-5p, mmu-miR-26b-5p, mmu-miR-466k, mmu-miR-883b-5p, mmu-miR-669c-3p, mmu-miR-758-3p, mmu-miR-344d-3p, mmu-miR-27a-3p, mmu-miR-344-3p, mmu-miR-126a-5p, mmu-miR-20a-5p, mmu-miR-669b-5p, mmu-miR-217-5p, mmu-miR-466q, mmu-miR-3089-5p, mmu-miR-568, mmu-miR-181c-5p, mmu-miR-181d-5p, mmu-miR-22-3p, mmu-miR-204-5p, mmu-miR-329-3p, mmu-miR-301b-3p, mmu-miR-497b,
mmu-miR-21a-5p, mmu-miR-214-3p, mmu-miR-1187, mmu-miR-29c-3p, mmu-miR-369-3p, mmu-miR-291b-3p, mmu-miR-466c-3p, mmu-miR-143-3p, mmu-miR-196a-5p, mmu-miR-23b-5p, mmu-miR-450b-5p, mmu-miR-466i-5p, mmu-miR-7a-1-3p, mmu-miR-466b-5p, mmu-miR-155-5p, mmu-miR-664-3p, mmu-miR-30b-3p, mmu-miR-1943-5p, mmu-miR-186-5p, mmu-miR-541-5p, mmu-miR-205-5p, mmu-miR-130b-3p, mmu-miR-466e-3p, mmu-miR-324-3p, mmu-miR-882,
mmu-miR-2136, mmu-miR-298-5p, mmu-miR-687, mmu-miR-137-3p, mmu-let-7i-5p, mmu-miR-466d-5p, mmu-miR-466o-3p, mmu-miR-29b-1-5p, mmu-miR-223-3p, mmu-miR-203-3p, mmu-miR-466a-5p, mmu-miR-466m-5p, mmu-miR-211-5p, mmu-miR-23a-3p, mmu-miR-466f-5p, mmu-miR-667-3p, mmu-miR-125a-5p, mmu-miR-185-5p, mmu-miR-344f-3p, mmu-miR-106b-5p, mmu-miR-669m-5p, mmu-miR-466p-3p, mmu-miR-466b-3p, mmu-miR-149-5p, mmu-miR-5101,
mmu-let-7e-5p, mmu-miR-3473a, mmu-miR-10a-5p, mmu-miR-669m-3p

microRNA set: Diabetic cardiomyopathy
